# transcription coregulator binding

Organism: Bos taurus
Source: Gene Ontology annotations
Aspect: molecular function
Evidence codes: IBA biological aspect of ancestor; IEA electronic annotation

Binding to a transcription coregulator, a protein involved in regulation of transcription via protein-protein interactions with transcription factors and other transcription regulatory proteins. Cofactors do not bind DNA directly, but rather mediate protein-protein interactions between regulatory transcription factors and the basal transcription machinery.

Genes annotated directly (2):
- CTBP2 (C-terminal binding protein 2): enables, IBA
- CTBP1 (C-terminal binding protein 1): enables, IBA

Genes annotated directly: enables, IEA (23):
NR5A1, TWIST1, PBX1, RXRA, GATA2, RFX5, JUND, SREBF1, NR1H4, LHX3, HAND1, ESR1, EP300, HDAC2, CREB3, FOS, SMARCD3, GATA1, CHD4, SP1, MYC, ZNF618, SMARCA4

Further genes annotated to more specific terms (37):
- AR (androgen receptor)
- ATF7 (activating transcription factor 7)
- CCNT2 (cyclin T2)
- CDK9 (cyclin dependent kinase 9)
- CNOT2 (CCR4-NOT transcription complex subunit 2)
- CREBBP (CREB binding protein)
- CTNNBIP1 (catenin beta interacting protein 1)
- EED (embryonic ectoderm development)
- EHMT1 (euchromatic histone lysine methyltransferase 1)
- ELOC (elongin C)
- ETS1 (ETS proto-oncogene 1, transcription factor)
- GATA4 (GATA binding protein 4)
- GATA6 (GATA binding protein 6)
- HDAC1 (histone deacetylase 1)
- HDAC3 (histone deacetylase 3)
- HDAC5 (histone deacetylase 5)
- HDAC6 (histone deacetylase 6)
- HIF1A (hypoxia inducible factor 1 subunit alpha)
- LEF1 (lymphoid enhancer binding factor 1)
- MED1 (mediator complex subunit 1)
- NEK6 (NIMA related kinase 6)
- NHLH2 (nescient helix-loop-helix 2)
- NR1D1 (nuclear receptor subfamily 1 group D member 1)
- NR4A3 (nuclear receptor subfamily 4 group A member 3)
- PER1 (period circadian regulator 1)
- PER2 (period circadian regulator 2)
- PHF1 (PHD finger protein 1)
- PHF12 (PHD finger protein 12)
- PPARD (peroxisome proliferator activated receptor delta)
- RELA (RELA proto-oncogene, NF-kB subunit)
- RPL23 (ribosomal protein L23)
- SIX3 (SIX homeobox 3)
- SMAD3 (SMAD family member 3)
- STK36 (serine/threonine kinase 36)
- TERT (telomerase reverse transcriptase)
- ZBTB49 (zinc finger and BTB domain containing 49)
- ZBTB8A (zinc finger and BTB domain containing 8A)

Identifier: GO:0001221
Parent terms: is a transcription factor binding
Child terms with annotated genes: transcription corepressor binding (23); transcription coactivator binding (25)
